Weaver syndrome
Homo sapiens, Orphanet rare diseases and associated genes

A rare PRC-2 complex-related overgrowth spectrum disorder characterized by pre- and post-natal overgrowth, facial dysmorphism (including hypertelorism, large fleshy ears and retrognathia with the appearance of a 'stuck-on' chin with associated horizontal skin crease) that is easily recognizable in early childhood. Majority of the patients present with mild intellectual disability. Additional variable features include macrocephaly, joint laxity, scoliosis, pectus excavatum, hypo- and/or hypertonia, poor coordination, soft dough skin, clinodactyly, camptodactyly of the fingers and/or toes, umbilical hernia, and a low hoarse cry in infancy. Many clinical features, including facial dysmorphism, attenuate with age. Patients may also have a higher risk of neuroblastoma.

Identifier: ORPHA:3447
Parent terms: is a PRC-2 complex-related overgrowth spectrum

Associated genes (3):
- EZH2 (enhancer of zeste 2 polycomb repressive complex 2 subunit): disease-causing germline mutation(s), PMID:22177091 PMID:23865096 PMID:24214728
- NSD1 (nuclear receptor binding SET domain protein 1): candidate gene tested, (not yet assessed)
- SUZ12 (SUZ12 polycomb repressive complex 2 subunit): disease-causing germline mutation(s) (loss of function), PMID:28229514
